Organism: Homo sapiens
Source: miEAA, NPInter mature

microRNAs (295):
hsa-miR-5688, hsa-miR-29b-2-5p, hsa-miR-545-3p, hsa-miR-342-3p, hsa-miR-488-3p, hsa-miR-181a-3p, hsa-miR-378d, hsa-miR-1270, hsa-miR-548h-5p, hsa-miR-559, hsa-miR-199b-5p, hsa-miR-146a-3p, hsa-miR-3132, hsa-miR-548n, hsa-miR-138-2-3p, hsa-miR-18a-3p, hsa-miR-142-3p, hsa-miR-212-3p, hsa-miR-23b-3p, hsa-miR-326, hsa-miR-1282, hsa-miR-222-3p, hsa-miR-548q, hsa-miR-33b-3p, hsa-miR-484,
hsa-miR-380-3p, hsa-miR-125a-3p, hsa-miR-33a-3p, hsa-miR-132-3p, hsa-miR-3121-3p, hsa-miR-3152-3p, hsa-miR-374c-5p, hsa-miR-129-2-3p, hsa-miR-99b-3p, hsa-miR-4318, hsa-miR-614, hsa-miR-412-3p, hsa-miR-155-3p, hsa-miR-3175, hsa-miR-374a-3p, hsa-miR-20b-3p, hsa-miR-577, hsa-miR-767-3p, hsa-miR-503-3p, hsa-miR-193b-3p, hsa-miR-567, hsa-miR-576-3p, hsa-miR-19a-3p, hsa-miR-374b-3p, hsa-miR-10a-3p,
hsa-miR-320d, hsa-miR-431-5p, hsa-miR-186-3p, hsa-miR-16-1-3p, hsa-miR-1226-3p, hsa-miR-483-3p, hsa-miR-335-3p, hsa-miR-300, hsa-miR-302a-3p, hsa-miR-4270, hsa-miR-1284, hsa-miR-378i, hsa-miR-99a-3p, hsa-miR-873-5p, hsa-miR-363-5p, hsa-miR-151a-3p, hsa-miR-526b-3p, hsa-miR-3126-3p, hsa-miR-520d-5p, hsa-miR-496, hsa-miR-589-3p, hsa-miR-519b-3p, hsa-miR-424-3p, hsa-miR-30c-1-3p, hsa-miR-98-5p,
hsa-miR-551b-3p, hsa-miR-340-3p, hsa-miR-1251-5p, hsa-miR-520d-3p, hsa-miR-4320, hsa-miR-1283, hsa-miR-548b-3p, hsa-miR-130b-3p, hsa-miR-378e, hsa-miR-520e-3p, hsa-miR-3129-5p, hsa-miR-506-3p, hsa-miR-106a-3p, hsa-miR-93-3p, hsa-miR-181b-5p, hsa-miR-10b-3p, hsa-miR-622, hsa-miR-200a-3p, hsa-miR-524-3p, hsa-miR-106b-3p, hsa-miR-522-3p, hsa-miR-3180-3p, hsa-miR-448, hsa-miR-144-3p, hsa-miR-4429,
hsa-miR-625-3p, hsa-miR-4262, hsa-miR-1305, hsa-miR-664a-3p, hsa-miR-320a-3p, hsa-miR-30e-3p, hsa-miR-548f-3p, hsa-miR-143-3p, hsa-miR-29a-3p, hsa-miR-190a-5p, hsa-miR-378c, hsa-miR-3130-3p, hsa-miR-520a-5p, hsa-miR-425-3p, hsa-miR-548d-3p, hsa-miR-25-3p, hsa-miR-372-3p, hsa-miR-127-5p, hsa-miR-504-5p, hsa-miR-1179, hsa-miR-422a, hsa-miR-518c-3p, hsa-miR-4282, hsa-miR-601, hsa-miR-548s,
hsa-miR-7-1-3p, hsa-miR-205-5p, hsa-miR-152-3p, hsa-miR-544a, hsa-miR-203a-3p, hsa-miR-9-3p, hsa-miR-301b-3p, hsa-miR-371a-3p, hsa-miR-922, hsa-miR-149-3p, hsa-miR-495-3p, hsa-miR-425-5p, hsa-miR-4295, hsa-miR-5590-3p, hsa-miR-376b-3p, hsa-miR-1197, hsa-miR-379-3p, hsa-miR-141-3p, hsa-miR-516b-3p, hsa-miR-2276-3p, hsa-miR-1912-3p, hsa-miR-181c-3p, hsa-miR-373-3p, hsa-miR-216a-3p, hsa-miR-620,
hsa-miR-125b-1-3p, hsa-miR-548t-5p, hsa-miR-302d-3p, hsa-miR-570-3p, hsa-miR-579-3p, hsa-miR-3185, hsa-miR-548j-5p, hsa-miR-1202, hsa-miR-181d-5p, hsa-miR-302e, hsa-miR-19b-1-5p, hsa-miR-582-3p, hsa-miR-590-3p, hsa-miR-30a-3p, hsa-miR-19b-2-5p, hsa-miR-520a-3p, hsa-miR-4271, hsa-miR-369-3p, hsa-miR-204-3p, hsa-miR-519d-3p, hsa-miR-337-3p, hsa-miR-4319, hsa-miR-340-5p, hsa-miR-301a-3p, hsa-miR-548x-3p,
hsa-miR-205-3p, hsa-miR-15b-5p, hsa-miR-501-3p, hsa-miR-549a-3p, hsa-miR-944, hsa-miR-4254, hsa-miR-548c-3p, hsa-miR-193a-3p, hsa-miR-4274, hsa-miR-586, hsa-miR-539-3p, hsa-miR-500a-3p, hsa-miR-6838-5p, hsa-miR-3163, hsa-miR-214-5p, hsa-miR-3681-3p, hsa-miR-3160-3p, hsa-miR-494-3p, hsa-miR-561-3p, hsa-miR-18b-3p, hsa-miR-643, hsa-miR-30d-3p, hsa-miR-520g-3p, hsa-miR-875-3p, hsa-miR-92a-1-5p,
hsa-miR-34a-3p, hsa-miR-4269, hsa-miR-517b-3p, hsa-miR-199a-5p, hsa-miR-133b, hsa-miR-378h, hsa-miR-493-3p, hsa-miR-2278, hsa-miR-320b, hsa-miR-548e-3p, hsa-miR-2113, hsa-miR-129-5p, hsa-miR-4330, hsa-miR-520f-3p, hsa-miR-891b, hsa-miR-424-5p, hsa-miR-502-3p, hsa-miR-27b-3p, hsa-miR-190b-5p, hsa-miR-548w, hsa-miR-485-3p, hsa-miR-378f, hsa-miR-519a-3p, hsa-miR-520h, hsa-miR-320c,
hsa-miR-1299, hsa-miR-145-3p, hsa-miR-497-3p, hsa-miR-30c-2-3p, hsa-miR-378a-5p, hsa-miR-181a-2-3p, hsa-miR-17-3p, hsa-miR-525-3p, hsa-miR-30b-3p, hsa-miR-196a-3p, hsa-miR-103a-2-5p, hsa-miR-3125, hsa-miR-1911-3p, hsa-miR-4275, hsa-miR-630, hsa-miR-4307, hsa-miR-23a-3p, hsa-miR-466, hsa-miR-520c-3p, hsa-miR-1243, hsa-miR-513a-3p, hsa-miR-298, hsa-miR-454-3p, hsa-miR-224-5p, hsa-miR-195-3p,
hsa-miR-20a-3p, hsa-miR-1245a, hsa-miR-4268, hsa-miR-568, hsa-miR-15b-3p, hsa-miR-4277, hsa-miR-548g-3p, hsa-miR-124-3p, hsa-miR-381-3p, hsa-miR-1537-3p, hsa-miR-330-3p, hsa-miR-224-3p, hsa-miR-593-3p, hsa-miR-455-3p, hsa-miR-29c-3p, hsa-miR-196b-3p, hsa-miR-376a-3p, hsa-miR-548a-3p, hsa-miR-548p, hsa-miR-3190-5p, hsa-miR-611, hsa-miR-3155a, hsa-miR-130a-3p, hsa-miR-9-5p, hsa-miR-548m,
hsa-miR-2054, hsa-miR-378b, hsa-miR-520b-3p, hsa-miR-3131, hsa-miR-489-3p, hsa-miR-876-5p, hsa-miR-1229-3p, hsa-miR-376a-5p, hsa-miR-92b-3p, hsa-miR-7-2-3p, hsa-miR-410-3p, hsa-miR-15a-3p, hsa-miR-1296-5p, hsa-miR-26a-2-3p, hsa-miR-519c-3p, hsa-miR-1321, hsa-miR-302b-3p, hsa-miR-26a-1-3p, hsa-miR-4299, hsa-miR-367-3p

microRNA set: CSDE1
